Gene list: HANDEDNESS (LEFT-HANDED VS. NON-LEFT-HANDED)
Species: Homo sapiens
Database: Enrichr library GWAS Catalog 2025
Set type: genes mapped to variants associated with a trait
Resource: https://www.ebi.ac.uk/gwas

Genes (12):
- ARL17A (ARF like GTPase 17A)
- ARL17B (ARF like GTPase 17B)
- GNAZ (G protein subunit alpha z)
- KANSL1 (KAT8 regulatory NSL complex subunit 1)
- LRRC37A (leucine rich repeat containing 37A)
- LRRC37A2 (leucine rich repeat containing 37 member A2)
- MAP2 (microtubule associated protein 2)
- MAPT (microtubule associated protein tau)
- NSF (N-ethylmaleimide sensitive factor, vesicle fusing ATPase)
- RSPH14 (radial spoke head 14 homolog)
- STH (saitohin)
- WNT3 (Wnt family member 3)
